# abnormality of dental color

Organism: Homo sapiens
Source: Harmonizome dataset HPO Gene-Disease Associations
Set type: phenotype
Association: gene-phenotype associations by mapping disease genes to disease phenotypes
Measurement: association by data aggregation

A developmental defect of tooth color. (Human Phenotype Ontology, HP_0011073)

Genes (20):
- ADGRV1 (adhesion G protein-coupled receptor V1)
- CNNM4 (cyclin and CBS domain divalent metal cation transport mediator 4)
- DLX3 (distal-less homeobox 3)
- ENAM (enamelin)
- FAM20A (FAM20A golgi associated secretory pathway pseudokinase)
- GALNS (galactosamine (N-acetyl)-6-sulfatase)
- GATA1 (GATA binding protein 1)
- GLB1 (galactosidase beta 1)
- HRAS (HRas proto-oncogene, GTPase)
- KRAS (KRas proto-oncogene, GTPase)
- MBTPS2 (membrane bound transcription factor peptidase, site 2)
- MYO7A (myosin VIIA)
- NTRK1 (neurotrophic receptor tyrosine kinase 1)
- PDZD7 (PDZ domain containing 7)
- ROGDI (rogdi atypical leucine zipper)
- RUNX2 (RUNX family transcription factor 2)
- SAT1 (spermidine/spermine N1-acetyltransferase 1)
- UROS (uroporphyrinogen III synthase)
- USH2A (usherin)
- WHRN (whirlin)

Link: http://compbio.charite.de/hpoweb/showterm?id=HP:0011073
